# linoleic acid binding

Organism: Mus musculus
Source: Gene Ontology annotations
Aspect: molecular function
Evidence codes: IEA electronic annotation; ISO sequence orthology; ISS sequence or structural similarity

Binding to linoleic acid, the 18-carbon unsaturated fatty acid (9Z,12Z)-octadeca-9,12-dienoic acid.

Genes annotated directly (1):
- Ppard (peroxisome proliferator activator receptor delta): enables, ISS; IEA; ISO

Identifier: GO:0070539
Parent terms: is a long-chain fatty acid binding
